Organism: Homo sapiens
Source: Probes & Drugs

Targets (6):
- ABCB1 (ATP binding cassette subfamily B member 1): cellular pActivity 4.5
- CYP1A1 (cytochrome P450 family 1 subfamily A member 1): cellular pActivity 6.22
- CYP1A2 (cytochrome P450 family 1 subfamily A member 2): cellular pActivity 6.4
- CYP1B1 (cytochrome P450 family 1 subfamily B member 1): cellular pActivity 6.66
- FBXO3 (F-box protein 3): biochemical pActivity 4.75
- MAPT (microtubule associated protein tau): biochemical pActivity 4.7

Compound: PHELLOPTERIN
